ribosomal small subunit binding
Homo sapiens, Harmonizome dataset GO Molecular Function Annotations 2025

Interacting selectively and non-covalently with any part of the small ribosomal subunit. (Gene Ontology, GO_0043024)

Link: http://amigo.geneontology.org/amigo/term/GO:0043024
Set type: molecular function
Association: gene-molecular function associations from curated gene annotations
Measurement: association by literature curation

Genes (20):
- NME1 (NME/NM23 nucleoside diphosphate kinase 1)
- LARP1 (La ribonucleoprotein 1, translational regulator)
- DDX3X (DEAD-box helicase 3 X-linked)
- EIF1B (eukaryotic translation initiation factor 1B)
- MTIF3 (mitochondrial translational initiation factor 3)
- ABCE1 (ATP binding cassette subfamily E member 1)
- CPEB2 (cytoplasmic polyadenylation element binding protein 2)
- ERAL1 (Era like 12S mitochondrial rRNA chaperone 1)
- NPM1 (nucleophosmin 1)
- LONP1 (lon peptidase 1, mitochondrial)
- EIF4H (eukaryotic translation initiation factor 4H)
- USP21 (ubiquitin specific peptidase 21)
- DHX29 (DExH-box helicase 29)
- EIF1 (eukaryotic translation initiation factor 1)
- PTCD3 (pentatricopeptide repeat domain 3)
- EIF4B (eukaryotic translation initiation factor 4B)
- MCTS1 (MCTS1 re-initiation and release factor)
- UNG (uracil DNA glycosylase)
- G3BP1 (G3BP stress granule assembly factor 1)
- MTIF2 (mitochondrial translational initiation factor 2)
